Kinase: DYRK1B (dual specificity tyrosine phosphorylation regulated kinase 1B)
Organism: Homo sapiens
Source: KEA3, PhosphoSitePlus 2021 library
Content: substrates from PhosphoSitePlus

Substrates (9):
CCND1, CDKN1A, DYRK1B, H3-3A, HNF1A, ID2, LIN52, NKX3-1, SF3B1
